# IPO4

Organism: Homo sapiens
Source: miEAA, miRTarBase mature

microRNAs (6):
- hsa-let-7b-5p
- hsa-miR-16-5p
- hsa-miR-193b-3p
- hsa-miR-877-3p
- hsa-miR-92a-3p
- hsa-miR-940
